Organism: Mus musculus
Source: Gene Ontology annotations
Aspect: cellular component
Evidence codes: IEA electronic annotation; ISO sequence orthology

Genes annotated directly: part of, IEA; ISO (4):
- Il2 (interleukin 2)
- Il2ra
- Il2rb
- Il2rg

GO term: interleukin-2 receptor complex
A protein complex that binds interleukin-2; comprises alpha, beta, and gamma subunits.
Identifier: GO:0005893
Synonyms: IL-2 receptor complex
Parent terms: is a plasma membrane signaling receptor complex
